microRNA set: TNFRSF25
Species: Homo sapiens
Database: miEAA, miRTarBase mature

microRNAs (1):
- hsa-miR-124-3p
